Organism: Homo sapiens
Source: Harmonizome dataset NURSA Protein Complexes
Set type: protein complex
Association: protein-protein complex associations by identification of protein in complex recovered using IP-MS
Measurement: protein complex by immuno-precipitation followed by mass spectrometry

Genes (28):
- DPF2 (double PHD fingers 2)
- DLAT (dihydrolipoamide S-acetyltransferase)
- EEF1A2 (eukaryotic translation elongation factor 1 alpha 2)
- TUBB (tubulin beta class I)
- ACTL6A (actin like 6A)
- HECTD3 (HECT domain E3 ubiquitin protein ligase 3)
- COX4I1 (cytochrome c oxidase subunit 4I1)
- EEF1A1 (eukaryotic translation elongation factor 1 alpha 1)
- HSPA6 (heat shock protein family A (Hsp70) member 6)
- DGKG (diacylglycerol kinase gamma)
- LINC02693 (long independently transcribed non-coding RNA 2693)
- ACTG1 (actin gamma 1)
- TUBA3E (tubulin alpha 3e)
- PXMP2 (peroxisomal membrane protein 2)
- KNL1 (kinetochore scaffold 1)
- TUBB4B (tubulin beta 4B class IVb)
- ZNF778 (zinc finger protein 778)
- LMO7 (LIM domain 7)
- DLST (dihydrolipoamide S-succinyltransferase)
- SMARCC2 (SWI/SNF related BAF chromatin remodeling complex subunit C2)
- MBOAT2 (membrane bound glycerophospholipid O-acyltransferase 2)
- MEGF8 (multiple EGF like domains 8)
- PBRM1 (polybromo 1)
- DCD (dermcidin)
- TUBB2A (tubulin beta 2A class IIa)
- SMARCE1 (SWI/SNF related BAF chromatin remodeling complex subunit E1)
- KLHL35 (kelch like family member 35)
- SMARCB1 (SWI/SNF related BAF chromatin remodeling complex subunit B1)

Gene list: BL4507 (SMARCAD1)
